Organism: Homo sapiens
Source: Gene Ontology annotations
Aspect: biological process
Evidence codes: IBA biological aspect of ancestor; ISS sequence or structural similarity

Genes annotated directly (4):
- REXO5 (RNA exonuclease 5): involved in, IBA
- ERI1 (exoribonuclease 1): involved in, ISS
- REXO1L1P (REXO1 like 1, pseudogene): involved in, IBA
- REXO1 (RNA exonuclease 1 homolog): involved in, IBA

Further genes annotated to more specific terms (10):
- ERI2 (ERI1 exoribonuclease family member 2)
- ERI3 (ERI1 exoribonuclease family member 3)
- EXOSC1 (exosome component 1)
- EXOSC10 (exosome component 10)
- EXOSC2 (exosome component 2)
- EXOSC3 (exosome component 3)
- EXOSC7 (exosome component 7)
- EXOSC8 (exosome component 8)
- EXOSC9 (exosome component 9)
- RPS21 (ribosomal protein S21)

GO term: rRNA 3'-end processing
Any process involved in forming the mature 3' end of an rRNA molecule.
Identifier: GO:0031125
Synonyms: rRNA 3' end processing
Parent terms: is a rRNA processing; is a RNA 3'-end processing
Child terms with annotated genes: endonucleolytic cleavage to generate mature 3'-end of SSU-rRNA from (SSU-rRNA, 5.8S rRNA, LSU-rRNA) (1); exonucleolytic trimming to generate mature 3'-end of 5.8S rRNA from tricistronic rRNA transcript (SSU-rRNA, 5.8S rRNA, LSU-rRNA) (10)
